Organism: Homo sapiens
Source: Harmonizome dataset GeneRIF Biological Term Annotations
Set type: biological term
Association: gene-biological term associations from literature-supported statements describing functions of genes
Measurement: association by literature curation

Genes (68):
ABCC1, ACD, AR, ATP2A1, AURKB, CAMP, CDK2, CDKN1A, CDKN2A, CHIA, CNOT12, CSRP3, CTSL, DDX11, EEF1A1, EGF, EPO, ERBB2, ERCC4, ERCC6L, FBXO32, FGF7, GJD3, IGF2, ISG15,
KCNJ2, KCNMA1, KCNQ1, KRAS, MAOA, MMP2, MSH2, MTHFR, MUSTN1, NELFA, NPPA, NSD2, PARN, PECR, PQBP1, PROC, RARB, RLN1, RNU1-1, RPA1, RUNX1, S100A6, SERPINE1, SFN, SHOX,
SIX1, SOD1, STMN1, TERC, TERF1, TERF2, TERT, TIMP2, TINF2, TNKS, TOP2A, TP53, TPP1, TSHR, TYMS, XRCC5, YBX1, ZFHX3

Gene list: shortening
